Organism: Homo sapiens
Source: Harmonizome dataset DisGeNET Gene-Disease Associations
Set type: disease
Association: gene-disease associations curated from genetic association studies
Measurement: genetic association by data aggregation from genome-wide association and other genetic association studies

Genes (7):
CD163, CD68, ICAM1, IL31, MMP1, TIMP1, VCAM1

Gene list: Stasis Dermatitis
Link: https://www.disgenet.org/browser/0/1/0/C0011620
